Organism: Homo sapiens
Source: Enrichr library GO Biological Process 2026
Set type: genes annotated to a Gene Ontology biological process
Resource: http://www.geneontology.org/

Genes (68):
ADIPOQ, ADPGK, ALDOA, ALDOB, ALDOC, APOD, ATF4, BRAT1, BRS3, CRTC2, CRY1, DCXR, ENO1, ENO2, ENO3, FBN1, FBN2, FBN3, FBP1, FBP2, G6PC1, G6PC2, G6PC3, G6PD, GAA,
GALM, GAPDH, GAPDHS, GCK, GDPGP1, GHRL, GPI, H6PD, HECTD4, HK1, HK2, HK3, HKDC1, IRS2, KCNJ11, LRP5, OAS1, OMA1, PC, PCK1, PCK2, PDK1, PDK2, PER2, PFKFB1,
PFKFB2, PFKFB3, PFKFB4, PGAM1, PGAM2, PGK1, PGK2, PGM1, PPARD, PPARGC1A, RBP4, SLC25A10, SLC37A4, SLC39A14, SORD, TFAP2B, TKTL1, TPI1

Set: Glucose Metabolic Process (GO:0006006)
